GO Molecular Function Annotations 2015
Organism: Homo sapiens
Source: Harmonizome

ALG2, ALG3, ALG8 (alpha-1,3-mannosyltransferase activity; Catalysis of the transfer of a mannose residue to an oligosaccharide, forming an alpha-(1->3) linkage. (Gene Ontology, GO_0000033))
APTX, DCLRE1A, EXO1, EXO5 (5'-3' exodeoxyribonuclease activity; Catalysis of the sequential cleavage of mononucleotides from a free 5' terminus of a DNA molecule. (Gene Ontology, GO_0035312))
GPBAR1, NR1H4, VDR (bile acid receptor activity; Combining with a bile acid and transmitting the signal to initiate a change in cell activity. A bile acid is any member of a group of steroid carboxylic acids occurring in bile. (Gene Ontology, GO_0038181))
HSP90AB1, MTPAP (pyrimidine ribonucleoside binding; Interacting selectively and non-covalently with a pyrimidine ribonucleoside, a compound consisting of a pyrimidine base linked to ribose. (Gene Ontology, GO_0032551))
CYP2C19, CYP2C9 ((s)-limonene 7-monooxygenase activity; Catalysis of the reaction: (4S)-limonene + H(+) + NADPH + O(2) = (4S)-perillyl alcohol + H(2)O + NADP(+). (Gene Ontology, GO_0018676))
HYI (hydroxypyruvate isomerase activity; Catalysis of the reaction: 3-hydroxypyruvate = 2-hydroxy-3-oxopropanoate. (Gene Ontology, GO_0008903))
BHMT, BHMT2, MTR (s-adenosylmethionine-homocysteine s-methyltransferase activity; Catalysis of the reaction: S-adenosyl-L-methionine + L-homocysteine = S-adenosyl-L-homocysteine + L-methionine. (Gene Ontology, GO_0008898))
CHST11, CHST12, CHST13 (chondroitin 4-sulfotransferase activity; Catalysis of the reaction: 3'-phosphoadenosine 5'-phosphosulfate + chondroitin = adenosine 3',5'-bisphosphate + chondroitin 4'-sulfate. (Gene Ontology, GO_0047756))
SOAT1, SOAT2 (sterol o-acyltransferase activity; Catalysis of the reaction: acyl-CoA + a sterol = CoA + a sterol ester. (Gene Ontology, GO_0004772))
IL12RB1 (interleukin-12 receptor activity; Combining with interleukin-12 and transmitting the signal from one side of the membrane to the other to initiate a change in cell activity. (Gene Ontology, GO_0016517))
NUDT5, NUDT9 (adp-sugar diphosphatase activity; Catalysis of the reaction: ADP-sugar + H2O = AMP + sugar 1-phosphate. (Gene Ontology, GO_0019144))
RENBP (n-acylglucosamine 2-epimerase activity; Catalysis of the reaction: N-acyl-D-glucosamine = N-acyl-D-mannosamine. (Gene Ontology, GO_0050121))
MCCC1, MCCC2 (methylcrotonoyl-coa carboxylase activity; Catalysis of the reaction: 3-methylbut-2-enoyl-CoA + ATP + bicarbonate = trans-3-methylglutaconyl-CoA + ADP + 2 H(+) + phosphate. (Gene Ontology, GO_0004485))
CNP (2',3'-cyclic-nucleotide 3'-phosphodiesterase activity; Catalysis of the reaction: nucleoside 2',3'-cyclic phosphate + H2O = nucleoside 2'-phosphate. (Gene Ontology, GO_0004113))
GCHFR (gtp cyclohydrolase binding; Interacting selectively and non-covalently with a GTP cyclohydrolase. (Gene Ontology, GO_0044549))
ADPGK (adp-specific glucokinase activity; Catalysis of the reaction: ADP + D-glucose = AMP + D-glucose 6-phosphate. (Gene Ontology, GO_0043843))
CYP8B1 (sterol 12-alpha-hydroxylase activity; Catalysis of the reaction: a steroid + donor-H2 + O2 = 12-alpha-hydroxysteroid + H2O. (Gene Ontology, GO_0008397))
TRMT61A, TRMT61B (trna (adenine-n1-)-methyltransferase activity; Catalysis of the reaction: S-adenosyl-L-methionine + tRNA = S-adenosyl-L-homocysteine + tRNA containing N1-methyladenine. (Gene Ontology, GO_0016429))
MCU (uniporter activity; Catalysis of the transport of a single molecular species across a membrane; transport is independent of the movement of any other molecular species. (Gene Ontology, GO_0015292))
ALAS1, ALAS2, DLST (succinyltransferase activity; Catalysis of the transfer of a succinyl (3-carboxypropanoyl) group to an acceptor molecule. (Gene Ontology, GO_0016748))
SAMHD1 (dgtp binding; Interacting selectively and non-covalently with dGTP, deoxyguanosine triphosphate. (Gene Ontology, GO_0032567))
ACACB, HLCS, MCCC1, PC, PCCA (biotin binding; Interacting selectively and non-covalently with biotin (cis-tetrahydro-2-oxothieno(3,4-d)imidazoline-4-valeric acid), the (+) enantiomer of which is very widely distributed in cells and serves as a carrier in a number of enzymatic beta-carboxylation reactions. (Gene Ontology, GO_0009374))
CLASP2, FUT1, FUT2 (galactoside 2-alpha-l-fucosyltransferase activity; Catalysis of the reaction: GDP-L-fucose + beta-D-galactosyl-R = GDP + alpha-L-fucosyl-(1,2)-beta-D-galactosyl-R. (Gene Ontology, GO_0008107))
UPB1 (beta-ureidopropionase activity; Catalysis of the reaction: N-carbamoyl-beta-alanine + H2O = beta-alanine + CO2 + NH3. (Gene Ontology, GO_0003837))
C3AR1, C5AR1, C5AR2 (anaphylatoxin receptor activity; Combining with anaphylatoxin to initiate a change in cell activity. (Gene Ontology, GO_0004942))
PCYT2 (ethanolamine-phosphate cytidylyltransferase activity; Catalysis of the reaction: CTP + ethanolamine phosphate = diphosphate + CDP-ethanolamine. (Gene Ontology, GO_0004306))
GDA (guanine deaminase activity; Catalysis of the reaction: guanine + H2O = xanthine + NH3. (Gene Ontology, GO_0008892))
BCAT1, BCAT2 (l-isoleucine transaminase activity; Catalysis of the reaction: 2-oxoglutarate + L-isoleucine = (S)-3-methyl-2-oxopentanoic acid + L-glutamic acid. (Gene Ontology, GO_0052656))
FCER1A, FCER1G, MS4A2 (ige receptor activity; Combining with an immunoglobulin of the IgE isotype via the Fc region, and transmitting the signal from one side of the membrane to the other to initiate a change in cell activity. (Gene Ontology, GO_0019767))
NR1H3, SREBF1 (sterol response element binding; Interacting selectively and non-covalently with the sterol response element (SRE), a nonpalindromic sequence found in the promoters of genes involved in lipid metabolism. (Gene Ontology, GO_0032810))
